# Homocysteinemia

Organism: Homo sapiens
Source: Enrichr library Rare Diseases AutoRIF ARCHS4 Predictions
Set type: genes associated with a disease
Resource: https://amp.pharm.mssm.edu/geneshot/

Genes (200):
A1CF, A2M, ABCB4, ABCD1, ABCG5, ABCG8, ACOT12, ACOX2, ACSM2A, ACSM2B, ACSM5, ADH1A, ADH4, ADH6, AFM, AGT, AGXT, AGXT2, AHSG, AKR1C4, ALB, ALDH4A1, AMBP, ANG, ANGPTL3,
AOX1, APCS, APOA2, APOA5, APOC1, APOC2, APOC3, APOC4-APOC2, APOH, ARG1, ARHGEF10L, ASGR1, ASGR2, ASL, ATRN, BAAT, BHMT2, C2, C3, C3P1, C4A, C4B, C4BPA, C5, C6,
C8A, C8B, C9, CERS2, CFB, CFHR2, CFHR3, CFHR4, CFHR5, CFI, CLUH, CPB2, CYP27A1, CYP2A6, CYP2C18, CYP2C8, CYP2C9, CYP2D6, CYP2E1, CYP4A11, CYP4A22, CYP4F2, CYP8B1, DPYS, EHHADH,
EPHX1, F11, F12, F13B, F2, F5, F7, F9, FGA, FGB, FGG, FGL1, FMO3, FTCD, G6PC1, GBP7, GCKR, GJB1, GLUD1, GLYCTK, GPT, GRINA, GYS2, H6PD, HABP2,
HAO1, HAO2, HGD, HGFAC, HNF4A, HP, HPD, HPN, HPR, HPX, HRG, HSD17B6, HYAL1, INHBC, ITIH1, ITIH2, ITIH3, ITIH4, KHK, KNG1, LAMP1, LDHD, LRP5, MAOB, MAT1A,
MBL2, MGAT4B, MLXIPL, MOGS, MST1, MST1P2, MTARC2, MTND4P20, NAGLU, NECTIN2, NR1H4, NR1I2, NUCB1, OAF, ORM1, ORM2, OSGIN1, OTC, P4HB, PAH, PC, PCK2, PCYT2, PLG, PLGLB2,
PON1, POR, PROC, PRODH2, RBP4, RBP5, RP4-608O15.3, RP5-966M1.6, RRBP1, SAA4, SDF4, SDS, SEC16B, SELENOP, SEMA4G, SEPHS2, SERPINA1, SERPINA11, SERPINA4, SERPINA5, SERPINA7, SERPINC1, SERPIND1, SERPINF2, SHMT1,
SLC22A1, SLC22A7, SLC25A47, SLC28A1, SLC2A2, SLC38A3, SLC39A14, SLCO1B1, SPHK1, SPSB1, STEAP3, TAT, TDO2, TF, TJP2, TMBIM1, TMEM63B, TMPRSS6, TRIP10, UGT1A4, UGT2B10, UGT2B4, UGT2B7, UROC1, VTN
